GO term: negative regulation of guanyl-nucleotide exchange factor activity
Species: Mus musculus
Database: Gene Ontology annotations
Description: Any process that stops, prevents or reduces the frequency, rate or extent of guanyl-nucleotide exchange factor activity.
Identifier: GO:1905098
Synonyms: down regulation of GDP-dissociation stimulator activity; down regulation of GDS; down regulation of GEF; down regulation of guanyl-nucleotide exchange factor activity; down regulation of guanyl-nucleotide release factor activity; down regulation of guanyl-nucleotide releasing factor
Parent terms: is a regulation of GTPase activity; is a negative regulation of molecular function; is a positive regulation of binding
Child terms with annotated genes: negative regulation of Rho guanyl-nucleotide exchange factor activity (2)
Aspect: biological process
Evidence codes: ISO sequence orthology

Genes annotated directly: involved in, ISO (4):
- Eif2b1 (eukaryotic translation initiation factor 2B, subunit alpha)
- Eif2b4 (eukaryotic translation initiation factor 2B, subunit 4 delta)
- Eif2s1 (eukaryotic translation initiation factor 2, subunit 1 alpha)
- Gpsm1 (G-protein signalling modulator 1 (AGS3-like, C. elegans))

Further genes annotated to more specific terms (2):
Ripor1, Ripor2
